Phenotype: chemical compound accumulation: decreased (phytosphingosine 1-phosphate)
Species: Saccharomyces cerevisiae S288C
Database: Saccharomyces Genome Database phenotype annotations
Parent terms: is a chemical compound accumulation: decreased

Genes whose perturbation gives this phenotype (1):
- SCH9 (serine/threonine protein kinase SCH9): null, classical genetics, mitochondrial phytosphingosine 1-phosphate levels decreased relative to wild-type PMID:29496584
